Organism: Homo sapiens
Source: Harmonizome dataset Reactome Pathways 2024
Set type: pathway
Association: protein-pathway associations from curated pathways
Measurement: association by literature curation

Genes (121):
ADRM1, PSMD3, PSMB4, POLE3, PSMA7, LIN52, PSMC6, TFDP2, ORC6, PSMD7, CUL1, PSMD1, PSMA2, ORC3, CKS1B, PTK6, PPP2CA, UBB, POLE, CDK4, POLA2, GMNN, CABLES1, CCNA1, PSMB5,
ORC5, MCM2, RBL2, ORC1, UBC, RPA3, PSMD14, AKT3, CDT1, AKT1, PSMB1, CDC45, POLA1, PRIM1, CCNE1, CCND1, WEE1, MCM3, E2F6, FBXO5, MCM10, E2F5, RBL1, CCNA2, PSMC3,
RPS27A, PRIM2, PSMA1, POLE2, RPA1, MCM4, CDK1, PSMC1, E2F1, MCM5, PPP2R3B, TYMS, ORC4, MCM7, HDAC1, AKT2, PSMB3, PSMA4, PSMD13, PSMA6, PSMA3, RPA4, PSMA5, DHFR, PSMC4,
CDK2, RRM2, CDC6, MNAT1, PPP2R1B, CDC7, CDKN1B, PCNA, PSMD2, UBA52, MYC, LIN37, PSMD6, PPP2CB, CDK7, MCM8, PSMB2, TK1, PSMD12, RB1, SEM1, PSMB7, LIN54, LIN9, SKP1,
PSMD11, MCM6, PPP2R1A, PSMC5, RPA2, SKP2, CDC25A, PSMB6, CCNB1, TFDP1, MAX, PSMC2, RBBP4, CDKN1A, PSMD8, CCNE2, ORC2, E2F4, CCNH, DBF4, POLE4

Gene set: G1/S Transition
Link: https://reactome.org/PathwayBrowser/#/R-HSA-69206
